microRNA set: Mfap3
Species: Mus musculus
Database: miEAA, miRTarBase mature

microRNAs (3):
- mmu-miR-181a-5p
- mmu-miR-190a-5p
- mmu-miR-7b-5p
